STK38
Homo sapiens, miEAA, NPInter mature

microRNAs (45):
hsa-miR-299-3p hsa-miR-7-1-3p hsa-miR-876-3p hsa-miR-554 hsa-miR-454-3p hsa-miR-26b-3p hsa-miR-1297 hsa-miR-3167 hsa-miR-186-3p hsa-miR-3156-5p hsa-miR-1236-3p hsa-miR-26a-2-3p hsa-miR-3187-3p hsa-miR-433-3p hsa-miR-515-3p hsa-miR-1290 hsa-miR-519e-3p hsa-miR-1322 hsa-miR-4322 hsa-miR-140-3p hsa-miR-516a-3p hsa-miR-890 hsa-miR-150-3p hsa-miR-182-3p hsa-miR-323b-3p
hsa-miR-516b-3p hsa-miR-224-3p hsa-miR-522-3p hsa-miR-4296 hsa-miR-4265 hsa-miR-532-3p hsa-miR-330-3p hsa-miR-942-5p hsa-miR-505-3p hsa-miR-365a-3p hsa-miR-31-3p hsa-miR-941 hsa-miR-548u hsa-miR-7-2-3p hsa-miR-137-3p hsa-miR-4263 hsa-miR-449c-3p hsa-miR-1252-5p hsa-miR-630 hsa-miR-495-3p
